# JPH1

Organism: Homo sapiens
Source: miEAA, miRTarBase mature

microRNAs (10):
hsa-miR-100-5p hsa-miR-186-3p hsa-miR-21-5p hsa-miR-330-3p hsa-miR-449b-3p hsa-miR-4751 hsa-miR-6835-3p hsa-miR-6847-5p hsa-miR-7-5p hsa-miR-99a-5p
